Transcription factor: CTCF (CCCTC-binding factor) (part 3 of 6)
Species: Homo sapiens
Database: TFLink, small- and large-scale evidence

Targets, continued:
ARL5A, CAPN7, THEMIS, TXNIP, CDH12, RASSF10, CD209, CBFA2T3, PREPL, PELI2, NKX2-1, RAB5C, ARHGAP29, ELOC, HCN4, ETV2, RREB1, CRAT, SLC4A7, HAPLN4, D2HGDH, FAM91A1, GAST, APOBEC2, ALG6,
SLC4A8, C20orf202, SYCE1L, PDCD2, ST8SIA1, GTPBP1, KIAA0753, OLFM1, CFLAR, PPP1R18, CMTR2, RORA, ABCE1, SS18L2, RNF111, RIPK4, SNX25, WNT7A, TCEA1, TIMM21, KRABD3, DHRS1, PAM, NUDT16L1, FBXO48,
MTRNR2L11, ENPEP, MS4A6A, PRR15L, MRPL54, SGCB, C1GALT1, CERS4, RNF144B, HMGN5, TNFRSF14, VAMP1, CCDC88A, NOTUM, ZMYM3, NEMF, SLC10A7, RPL10, TAF1C, LONP1, RGS3, DPCD, CHRAC1, PIP5K1A, THAP5,
CD320, MATCAP2, LAP3, GPATCH8, CES4A, ZNF148, ARID5B, CRLF1, ZCCHC14, DMTF1, TSSC4, SCN8A, MPEG1, MTOR, ANKS1B, SUCO, ARHGEF25, DCHS2, LIM2, LST1, NPR2, ZNF525, CNN2, TRIL, CDC16,
IRX5, CDC42EP5, SAMM50, CLCN1, ZNF384, NDUFV3, SWI5, GPBP1, PVR, PRKCE, TRAPPC2B, CRY1, TRAF4, SLC26A2, PSPC1, TTC4, LYRM7, DAPK3, TRBV23-1, LTBP1, ARHGEF7, BZW1, APOOL, UBXN1, ARHGEF17,
ATP2A1, CYP26C1, WNT1, SYT4, SUGP2, DLEU7, NSFL1C, FANCI, CSRP1, LCP2, DCTN3, PRAP1, NEURL4, TRMT2A, PSG8, NXT1, PPP1CC, TYW3, ME3, PGRMC2, ZYG11B, TPP2, HDGFL2, PTGER3, SLA,
SLC7A11, IL24, C12orf71, PPA2, INSYN2A, DCAF5, HGF, TRAV8-2, PLTP, CDK8, LYPD8, ZNF23, TCFL5, RHBDD2, RAD23A, IGLV2-8, SKOR1, EXOG, KLC1, CALML4, SLC25A27, NREP, RPL31, PDXK, ADRB2,
GP1BA, SHBG, RRAD, YIPF2, CERS5, ASB17, STON1, HPDL, CNGA1, ACSF3, CS, CCDC70, BRSK1, OR52B4, PAN2, FABP3, LPAR4, DMRT3, AP2A2, GARIN5A, ATIC, MEST, NUP98, CX3CL1, ELP5,
SYN2, ITGAX, FCGR3A, CHADL, INTS8, ZNF219, PFKFB1, RPRML, ZFR, RTEL1, WDR59, PYCR1, TRIAP1, WNT8B, TSNARE1, RSPO4, LMNTD1, CYP11B2, PGM2L1, SPATC1L, SCP2, ASB2, LRRC56, GLB1L3, PSMB11,
QPCTL, CDH6, TKTL1, FSCN1, TENM2, PNPLA3, NPIPB2, TMEM127, CDH2, IRX2-DT, SMIM8, IL19, SLC13A5, MCPH1, NECAP1, RIOK2, FSD1, DEFB129, ENTPD1, FFAR1, ZNF573, PTGFRN, PDIK1L, CRTAC1, COL5A2,
ATP7A, CEACAM5, MKLN1, S100A14, KRT84, SLC22A31, CD47, PPEF2, SAP30BP, DSC2, TPD52L2, AIF1L, BCAT1, P2RY10, TRPC4AP, CLDN19, ACYP1, MAN2B2, EEPD1, DUOXA2, SLC34A1, SLAMF1, ZNF26, SUPT6H, EMC9,
FAM20B, RAVER1, PLA2G4A, TRAJ34, ARHGAP23, TOB1, ZBTB6, SP3, KRTAP16-1, ZNF677, AKAP19, TMEM182, CNP, LRIF1, NOTCH1, CNGB3, HMSD, SATL1, SDHD, SYT12, FAM81A, S100B, PTGDR, HAGH, TNKS,
POU5F1, PNMA8A, PGLYRP4, KLHL6, NCK1, DROSHA, EOGT, NOLC1, SAMD12, MSC, CLPX, USP3, COMMD10, TREX2, AVPI1, TRBV7-1, BANF2, DUSP14, PRXL2C, TOP3A, PRMT5, SNF8, DEFB103A, NDEL1, ADAT2,
EGF, CNTRL, LOC440313, ABCA10, SRCAP, FZD6, GTF3A, NEK4, RDH12, BNIPL, SPO11, GPRASP1, TMEM132E, GJA9, LYPLA2, EIF2S2, YARS2, DDTL, MAP3K8, ASAH2B, ALOX5, CDC42SE2, HERC1, PARG, SLC26A8,
CHRNA1, IGHJ6, ADAMTS4, LILRB1, TASL, CDNF, UQCR10, ZSWIM4, CCL22, CDCA8, MYL10, LY96, INO80D, LINC02914, ZNF599, GADD45B, SPACA6, C2, MBTPS1, AKR7A2, RALYL, SLC30A9, TTC17, DLGAP3, CACNA2D3,
PAPOLA, COL28A1, C1QTNF3, FBXO11, IRAK1, TSN, MLLT10, ANKK1, MED14, DRC11, LGALS16, DPM2, OR10S1, ADAM17, VKORC1L1, KTN1, P2RY4, SOX7, SVIP, WNK3, BPTF, SULT1C2, NDUFS6, POU2AF3, PUSL1,
STK40, ANGPTL2, SESN2, PRELID3B, KCNJ5-AS1, GSTK1, VEZT, MGP, BOC, AFMID, CENPF, GHR, TMEM97, WT1, TIE1, PRDM14, ZNF738, RPL12, UNC5B, POGZ, FRMD1, NEDD9, TBX20, LEP, FST,
PPA1, SFT2D2, REN, TDP2, MDFIC, PIM3, HDAC7, SLC25A16, PTCH1, DNASE1L1, HRH4, PCDHB16, UXS1, C1orf35, SERHL2, CCN3, ZNF540, AP1S3, FGF21, RP9, HEATR3, HNRNPH2, PEAK1, PRELID2, ZNF646,
TRIM11, PLXNB2, TSPAN33, AP1B1, OR13C8, MTMR4, SF3A3, FBN3, USP42, TMEM141, COX7B, GSE1, TFAP2A, SLC5A4, TARM1, NBPF12, LUM, LSM1, SLC25A10, APOA5, ANXA6, ZNHIT1, PRR14L, PALS2, LNPK,
TYMP, IRGC, SMLR1, DNAJC19, SLC36A4, MED13, ASB1, TUSC2, JUND, CNNM1, RWDD3, CEP152, SIRAL2, PET100, PIGW, H3C1, PHACTR2, DCAF8L1, ACR, KIF2B, HNMT, SERPINI1, ZCCHC18, ALG1L2, CEP44,
TRBV25-1, MVB12A, ACTL8, TOP2B, GATD3B, IYD, TMEM107, PRODH, CFAP276, TAF13, CTHRC1, NLRP7, CATSPERT, ZNF184, SPN, BIVM-ERCC5, SPANXN3, MVB12B, FCAR, KDELR1, C6orf47, TMEM170B, MAP4K4, GRPEL2, CALCOCO1,
CLIC1, XG, AHR, CCR2, RHCE, RFX8, PNPLA2, CAPN13, LRP3, FAM163B, ERI2, CACNA1E, ULBP3, CEP162, RUSC2, ANTXRL, SOCS4, CXorf58, NDUFC2-KCTD14, BATF3, RELCH, MID1IP1, CUL1, SIRPB1, NEUROD4,
NRG4, CSF3R, BEST4, SAMD8, RPA3, OR1C1, IMPDH1, PTGER1, SELENBP1, DDX19B, SLC16A1, MKRN1, SYAP1, ZC3H15, DYNC2I1, RDH16, ZFC3H1, INPP5A, AMY2B, ATP6V1D, ZSCAN30, ABCB11, NPAP1, GMFG, FAM169BP,
RSPH6A, OVOL2, OR7G3, SLC22A5, CXCL17, CEP78, ZNF213, EPB41L4B, ZNF574, TRBV7-6, TBXAS1, NFRKB, RSPH3, PLS1, DST, UBA2, KDM4B, RNF166, IL5RA, PLA2G2E, TCP11L1, CCL23, ELL, B3GALT2, CA9,
FBXO28, SLC25A38, BIVM, TMEM139, JARID2, ZSCAN4, OCEL1, NDUFV2, DRD2, ZNF835, UBE2L3, CRY2, PEX2, NDUFB10, TAGLN2, UBE2K, NPY1R, SRARP, EDA, FAM111B, SLC2A4RG, DECR2, PDIA6, THOP1, NOMO2,
TRIM26, MRPL23, AIPL1, AGPAT1, E2F1, LRP10, ATP13A1, FAM151A, ADAM8, ERI3, CDCA2, ORMDL3, OR5D14, MOV10, CD300LG, CER1, WDR64, TENM3, PEG10, FLRT1, MYL5, EMID1, PDLIM5, HSPB7, ADCY6,
RAB40AL, BGN, RBM17, CES2, TRBJ1-6, MEF2C, RPH3AL, PIDD1, DNAJC7, SEC23A, GPR135, TEKT4, GOLPH3, HOXC6, SLC49A3, IGHD, ISG20, ATP6V0D1, ATRNL1, MFSD1, MT1M, IGLV2-23, ARHGAP31, TMEM150B, BRPF1,
IGHJ4, NKX2-6, RBM44, SST, GPR45, EBF1, MZT2B, ATP6AP2, IGKV3D-7, GRIA1, CYB5R1, FAM193A, SMYD4, CYTH2, OR6C74, PDE2A, NPHP3, CLP1, LELP1, CCDC159, FKBP6, GGA2, ADAMTS9, MT1X, OR10X1,
FAS, C10orf105, CLEC2D, USH1G, LIPM, OR12D3, ZNF792, GPR139, PEA15, CTSD, CCDC88B, ZNF773, ACOT2, PUM3, RGS8, CTNNAL1, TRAJ4, MYL6B, TBC1D8B, YARS1, CCM2L, KAT5, PCDHGA4, CALHM3, MMP21,
RASA1, SPATA31A1, SIX6, SIGLEC11, BRSK2, LSM3, KIAA0319, VOPP1, ZNF185, CTH, SLC32A1, PTPN9, EZHIP, SYT3, FAM167A, FAM220A, KASH5, ARHGAP6, AUP1, CSMD3, NCBP3, ONECUT2, INPP4B, TPBGL, COG1,
ZFP36L1, LRRC37B, PNMA1, CDK16, SPDYA, GAL, SUCNR1, TEX51, FXN, ARHGEF26, TRBJ1-1, PRDX4, HUS1B, STRIP2, CREM, DCP1A, ADD1, PRDM6, CD300H, OPN3, EPM2AIP1, PHLDB3, MT3, PKD1, UBA52,
SPATA6L, FOXC1, SPRR3, EIF2S3, SPRR4, CATSPER4, PHLPP2, PROCR, TBL1X, COXFA4L2, HPS3, CCDC185, NFATC2, RCOR3, PAQR7, SFTPA1, RNF157, BCL2, SEM1, RAB44, QRFP, ATP5MF-PTCD1, ZFAND3, PLD6, HIPK4,
GABPB2, NKAIN3, MTHFSD, RABL6, SCNN1B, CSAD, EIF3C, CNBP, ABCD4, SNX5, RIPK1, CNN3, MT-CYB, OR2K2, CCDC77, GPR150, GNAQ, HSPB8, LTB4R2, TEX55, BTN2A2, NACA, CFAP144, EFHB, NR1D1,
PSORS1C2, MMP15, TNIP2, IGHV7-81, MOGAT2, PCDHGA5, C20orf173, GUCY1B1, PHB1, TNP1, GDPD5, CSNK2B, CHP2, CRKL, RNF169, GNA11, TBX1, CYTL1, PATE4, ALOX5AP, ROCK1, TC2N, SLC1A4, MISFA, TRAV17,
SCARB1, NRBP2, SLC15A1, SH3BGRL3, FOXG1, PGLYRP1, MAPRE2, OR5B12, DNAH8, PIN4, HTRA4, ASS1, WSCD2, TRBJ2-7, CUBN, SLC5A11, RPGR, ADAMTS8, KIRREL3, RAB40B, PHF21B, SLC30A7, OR4D1, GPAT2, ZNF483,
SPRYD4, TSR1, CSNK1D, BAIAP2, SENP3, DTWD2, DNAJC16, NBPF11, BBS7, NUP54, WWC1, PTP4A2, PTMA, C1QL2, PCDHA5, POFUT4, OR8S1, VMA22, ARL17A, TMED10, FAM237B, TRIM27, MORF4L2, CPSF1, EBF4,
IRAK3, DNAJC28, OTOS, CCDC59, RNF149, ACOX1, BECN2, DCANP1, GALE, ARHGEF12, DNAAF19, ZNF547, HAPSTR1, XRRA1, FANCB, CD69, OLFM3, YIPF5, BOLL, SP9, DICER1, RSAD2, RPL35A, CCDC68, SLC35A4,
PDE9A, GBE1, PIGY, RNASE2, PRDM13, SMC1B, GFOD2, AEN, ZNF543, BBOF1, OR51D1, OR8U1, MAN2B1, MRPS22, ARG1, MC3R, PFN3, LUZP1, LY6G5C, PCTP, DDAH2, TBCEL, NPVF, KRT9, GALNT3,
DSTYK, LTBP3, MCRIP2, MAPK3, RWDD2A, XIAP, CRYAB, TRIM39, ZNF501, MYD88, PTPN5, TOR1AIP1, PPP6R2, LRRC19, REPS1, ACRV1, PLEKHN1, OR2H2, RAC2, FZD10, ARL14EP, NUP43, ZNF680, WASF3, AMER2,
IL31RA, SERPINE2, B3GAT2, FHDC1, VCAN, RAD50, FBXW10B, C9orf57, TRBV12-3, APBB2, ADAMTS1, SERINC5, LYPD3, MYB, PDZD11, SEPTIN7, MARCHF11, STX19, CITED1, QRFPR, HSPA1L, SMIM10, PCDHB13, PLA2G15, JMJD4,
SPMAP2, CHRM1, CADPS, UQCRQ, SPAG8, CLCN2, CERKL, H2BC3, SUB1, TRUB2, MAGEB1, DNAI1, POTEC, PLAAT4, DPEP2, TTC1, ATG16L1, FUBP1, VMA21, PPP1R11, PLEKHM3, MYH11, TEN1, OR13D1, TCERG1L,
CT55, SMARCA4, VPS26C, IQSEC1, SFTPD, DDX5, TOX3, CNNM4, EML2, CDIPT, SFXN3, CMC2, HCCS, PAPSS2, UPK3A, TLE5, MAN1B1, CPNE9, BSND, A4GNT, APOBEC3F, THAP1, LDHC, BET1, CEACAM21,
NIFK, KLHL10, ADGRB3, XKR7, USP1, ANPEP, FAM181B, SZT2, VCAM1, MIOS, ANXA11, PSMD10, CYP27B1, YTHDF3, PCDHGA3, IDO1, STK32A, SDF2, MTIF3, LRRC39, DUSP9, MRPL14, TGFBR3L, IGHV1-45, CMSS1,
LIMD2, DHRS4, EMILIN1, NOX4, LCE1D, MED10, ASZ1, GSTT4, PNRC1, EGFL7, KCNH6, EPHA7, SLC12A3, ZNF165, IFNA8, SEC11C, ADGRL4, GBP2, RTEL1-TNFRSF6B, ST8SIA6, RING1, RMDN3, TEPSIN, PRDX6, TTC12,
CLMB, KIF11, FUT7, CPLX4, WFS1, FLVCR1, XKR4, ARSF, LFNG, CRK, UBXN10, IL20, TMX1, PIKFYVE, MOBP, HSPG2, KRTAP6-2, FCRL3, TMEM160, ZNF264, NAA35, PCDH8, IL5, SH3PXD2A, TRGV2,
TSNAXIP1, ZNF644, FATE1, GARIN2, SRXN1, SPTA1, TBC1D24, GDF1, TRABD2B, IGHJ2, SMAD7, ASIC1, TRAJ18, TRAM1, RRAS, IGLV2-11, SUMF1, OPN1SW, KRT13, ZNF572, DNAJB8, CASTOR1, LRP1, GUCY1A1, CCNK,
CPSF2, ZNF581, TWSG1, HTRA2, KCNK6, OLR1, PWP1, TESMIN, AKR1B15, TPRX1, MSMO1, TMEM266, FSHB, AGBL3, PTCRA, MAMDC2, IL27RA, FAHD1, GOSR1, PELP1, CLDN34, SNX31, CPA4, LILRA2, MICALL2,
FAM156A, ADRA2C, L3MBTL3, MAPK8IP1, ESD, PRSS22, RUVBL1, CEP126, ARMC12, FKTN, RPL39L, TAS2R7, ARHGEF19, SLC25A24, RBMXL2, ARFGAP1, MMP20, ZNF415, ZNF438, ATG9A, TMEM229B, PROX2, DNAAF6, SEPTIN12, PPFIBP1,
PON1, SIPA1, SPATA31G1, SHLD3, SELENOW, TPBG, TONSL, SHISAL2B, MS4A15, GUK1, CDH15, KMT2D, FAM187A, DENND5B, ADK, FEZ2, SUMO1, PTPN1, HS6ST2, C1QTNF9B, SEPTIN3, GMPS, CPT2, CIB2, SLC26A9,
SNAPC2, THAP2, SLITRK3, GRIK1, PRKAR2B, WNT9A, LEUTX, DENND6A, ABCC5, SLCO1B1, AHCYL1, GRK2, ADGRF1, CITED2, ASDURF, SHOC2, LRRC72, SPON1, RABGAP1, CDRT15, WNT10A, CT45A1, KCNMB3, NGF, RRN3,
MPC2, RPS15, NOM1, ADNP2, EEF1A2, ALDH1L1, TNNT3, CHTF18, DRGX, PCDH10, ABCG5, GDAP2, SOX1, TVP23C, ZNF585B, ADRA1B, OR7C1, ABCG2, SUV39H1, GDF3, UTY, ZSWIM9, PGM1, CDC20, RANBP3,
URB1, DIAPH1, CLGN, KLHL20, SPOPL, URAD, TTI1, TCN1, AGTR1, ZNHIT3, STIMATE, TNS3, RPGRIP1L, FCHO2, LATS2, HCK, TADA1, FBXL8, LYVE1, PLA2G4E, SYF2, KLRC4, KCNJ4, GLRX3, IGKV1-17,
CADPS2, COX6C, BMP10, DNM1, TSTD2, ZNF180, ORMDL1, UBE2C, YIPF1, NFIX, ODF1, POU6F2, CCDC57, EVA1B, BEND3, UBR5, MSX2, PUS10, GABARAPL1, CYP4Z1, FASN, NAA30, NR1H3, KRTAP9-2, EID1,
C6orf136, RNF115, ZNF692, CXCL6, KCNJ12, ASMT, STAC2, KRT25, MYO15A, ZNF625-ZNF20, SYT11, TKFC, KPNA3, TMEM87A, SMPD1, KRT86, POMT2, QSER1, PRPF19, IFI16, CRELD2, MEP1B, RIC3, RIN3, NAV3,
KLHL18, RAG2, ABHD12B, MRPL24, NAV1, SLC18A3, CLEC4C, CCL25, CT62, EPS8, MMAB, ELP3, CEP72, PCDH15, SIGLEC10, GTF2A1, GNA14, BTNL8, GPCPD1, CHRNG, ZBED8L, ACSL3, STEAP1B, SGPP2, AOPEP,
TRBJ1-2, DACT2, C11orf86, TEDDM1, TRBV13, RFFL, UBLCP1, HIGD1A, SDK1, GRHL1, MAPK4, ATP5PB, PECAM1, BMERB1, MAF1, CDR2, ABCD3, APOBEC3G, PHIP, MATR3, APOBEC1, BRCC3, KLHL41, LEMD1, MED19,
ECE2, MRPS21, PSENEN, JAM3, IFI27L1, UBOX5, CD1C, STX12, ADH1A, DGCR8, RNASEH2B, PRDM10, TMEM114, GPD1L, CD53, LEPROTL1, ESAM, TMEM140, MILR1, SCN1B, MMRN1, CIMIP6, CD200R1, HOXB8, RFWD3,
DHRS12, STX17, LRRC73, S100A11, MRPS26, GDF9, RPL22, COL20A1, ENPP4, FOLH1, NRP1, CCL26, AKNA, BCHE, GPRIN1, SLC35F1, SPEM1, CA12, ZNF443, LYRM1, DNAAF5, BET1L, ZNF221, KMO, UPF3B,
MIF, SLC27A5, DNAJC1, RPL10L, HCAR1, MARCHF9, ATL3, SLC36A1, EVPL, ABTB1, CD274, ZNF283, HEMK2, SPIRE1, PANK1, RUNDC1, TEX15, NLRP3, PDGFRL, PRKCSH, ERICH6, C9orf152, DEFB118, RPUSD2, ANKRD22,
BAG4, CYB5R2, RBP4, PTAFR, PIWIL4, ABCC1, LCN2, SPATA4, SACK1D, DCUN1D1, ACTR3B, LTK, DCXR, VCF1, PYGL, FAN1, ZFR2, COX11, PUM1, ADGRE5, BBS4, UBA7, LGI3, YOD1, CALM1,
NEMP2, PXDN, DNAJA4, PLA2G12A, DAAM2, OBSL1, GZF1, ARAP3, WNT9B, SEC14L4, ZC3H10, CEACAM16, ST6GALNAC5, AJM1, SAMHD1, C19orf73, KAZALD1, BRD10, NUMBL, SCPEP1, L3MBTL4, ACSL1, ADM, HSPA13, ARCN1,
C5orf24, KEAP1, SLC25A3, CCL28, DCD, HTR1A, TOPORS, PSME3IP1, CAPN5, CD82, BST1, FAM171A2, TARS2, ASB18, HJURP, CC2D1A, MNS1, NAPB, FARSB, NRN1L, NCAPG, ISCA2, GSG1L2, ANO2, ADGRL1,
CSNK1G1, PTK6, PRSS3, SLC28A3, PRPF40A, CRACDL, PLPP1, PDE7A, TESPA1, LORICRIN, SLC6A8, DYNLRB2, TMEM207, SPPL2C, DCAF12L2, ARHGEF37, HMGA1, SYNDIG1L, TUBB1, FAU, FEM1A, LRRC3B, ZYX, UBIAD1, PCLAF,
FAM86B1, ASTN1, LHPP, CEBPA, EFNA1, LRP2BP, NUTM2A, MRPL44, NAPEPLD, TBC1D25, FKBP11, NT5DC1, TP53TG3, SNX7, CNGA2, SAFB2, IGLL5, SERF2, RELL1, HOXA13, TRPC3, ELP4, ZPBP2, GNG13, KBTBD7,
DNAJC12, CASP4, TMEM185B, SLC27A2, KCNJ15, POC5, VWC2, SERPINA11, UPK3BL1, STX18, FAM170B, TPRA1, ATP6V0D2, MBNL2, IGLV1-40, KCTD4, OSBPL1A, CDHR2, CPXM1, OAS3, TET1, USP22, PTGES3L, FKBP10, SEC22B,
GNB4, HLA-A, VSIG10L2, CHRNA7, RPS6KB1, ATN1, C4orf51, BFAR, ZNF143, CINP, SPINK7, SLC4A5, EIF4G1, CASP5, P2RY8, MYCBP, SPIB, PARP10, MEDAG, DEFB125, ALG13, CABIN1, RPS6KA6, DNTT, FREY1,
IRS4, PICK1, SLC71A3P, PDCL2, SULT1A2, TGIF2, NAPG, CES1, SLC25A12, BAZ2B, ZFYVE1, GPT2, KIR3DL3, ZNF532, RNASE8, TRDC, SNRNP25, FOXE1, CBFB, EFR3B, CRNN, SFXN4, LCA5L, BIN3, LSMEM2,
SV2B, CACNG3, ECEL1, IGKV6D-21, ISG15, DGAT2L6, SYTL2, DEGS1, TXK, C16orf96, CES5A, TUBB4B, CHKB, TAF12, STIMATE-MUSTN1, DNAJC21, EFCAB3, MSR1, CARD8, ZBTB20, BLTP2, REP15, TRMT61A, CTSS, HS2ST1,
MYRIP, SYT6, ASB9, KEL, TNNT2, TRAJ31, PPP1R13B, SIRPG, SCAPER, ABI3, C19orf38, FOXP4, PRR9, OVGP1, SLC4A9, IGHV1OR21-1, PCOLCE2, ZFP91-CNTF, WASHC5, LRRFIP2, SLC67A1-AS, NOVA1, EFCC1, CCIN, TRAJ25,
TAGAP, GAS7, NCR3, PTGS1, MYH10, PHKG2, DKK3, LINC03042, JKAMP, MYO5B, ZNF710, ZNF75D, ZNF793, RNF4, CST9L, LGALS9, GTPBP8, ZFYVE19, CLSPN, KRTAP5-1, LOC102724159, NBN, RXRG, TATDN2, ZNF556,
PSG3, TACR1, RTN4IP1, ZBTB40, MRPL45, ZNF44, CEP350, PEX10, DPYSL2, ZNF300, ATCAY, CMC4, PRODH2, RBCK1, PRP4K, SNAP23, BMF, TRIM8, ULBP2, CXCL1, CDC42BPG, POLR2H, DMAC1, LRRC31, NMT1,
NT5E, PIF1, IGLJ7, CDH9, ITPR1, LENEP, HAAO, MSH6, PARP15, CATSPER3, IFFO1, MISP3, CATSPERQ, CDC14A, VGF, CDK5R2, BSDC1, HSD17B11, PRM1, DUSP4, EGR2, DGKG, SCRN2, IGHV1-69D, JSRP1,
NEURL1B, BLVRA, KBTBD12, RAB32, SLC5A6, CENPV, PTER, ASF1B, CHN1, OCA2, CDC42EP1, ZNF837, CMTM4, MEIG1, RNF217, ZFTA, RNF187, PLXNA4, AHI1, TMEM271, MTF2, MDGA2, RBM15, STAG1, NPIPB6,
AHCY, ZNF84, COX5A, ZNF721, RP1L1, KRABD2, RIPPLY2, KLHL31, ZNF354B, LOC102723971, BICRA, BOLA2, CENPB, DNAJC13, SMAP1, MEIOSIN, TAT, KCNS2, ITGAL, ID3, KCNA2, CLN8, PHOSPHO2, VIRMA, SPMIP7,
PDGFRB, ZNF20, IGLV4-60, CRTC1, RAI1, C12orf56, RIDA, SNUPN, DEFB136, RPS19, ZNF576, FAM217A, ZC3H12C, ATP5F1EP2, NEIL3, PSMD9, PLAG1, ATP8B2, ANKRD40CL, PIGH, TMEM37, CHD1L, WAPL, GPRC5C, RFC4,
GPBP1L1, COPS5, SAC3D1, S100A13, DLEC1, PHF11, PRB3, COX6A1, RND3, DUSP7, POLR2J2, ARK2C, LILRA1, ARID2, SLC35A1, FYN, ETV5, SLC6A19, RALBP1, NPY5R, MSMB, AIMP2, CD248, FRG2, MS4A7,
SPRR2E, CCDC152, SCRN3, MS4A10, DPH3, SHMT1, TRAJ13, CAPNS1, SHF, BACE2, COA8, NDUFA8, SFRP2, PLXNA2, NKAIN1, DUSP18, ARL6IP5, LGALS8, GSTCD, SELENOT, AIFM2, TLE2, UGT2A3, TBC1D19, AGMAT,
CRACR2A, SCAF11, FBXO21, DRC10, NDUFA7, ST3GAL1, RSU1, RAP2B, VPS41, PRKCI, OR2T1, ZNF396, MARCHF5, GTF2E2, DORIP1, EML1, SCGB1D2, TCF3, CRTAM, TSLIG2, MAGED1, IDE, ANKRD63, PET117, IGHA2,
OXLD1, NUFIP2, MS4A6E, SOWAHB, CAVIN3, PANX3, SURF4, CASP10, INTS7, WSB1, FFAR3, IFNA5, PADI4, RPL30, TM9SF4, CXXC5, STAT6, PILRA, AGO4, IZUMO1, LECT2, CXorf66, RICTOR, ROPN1L, CCN4,
TTC39B, POGK, APOC2, NIP7, UGT3A2, RCN2, ADAM28, NTAQ1, SLC38A1, TBC1D28, CDS2, XPO4, EFCAB12, ZNF467, SMARCAL1, ADAD1, SULT1A1, ASNSD1, FANCM, CCN6, S100A2, GNG7, FOXF1, MRPL40, NFATC2IP,
INIP, CKAP2L, CTTN, TSPAN10, CPVL, TBC1D5, C6orf118, IL2RA, UQCR11, ACAD11, SEMA4F, PHYHIP, SLC7A14, PLOD1, CLDN2, GAD2, RAI2, ALDH1A2, ZNF511, TOM1, TMIGD1, RBBP8NL, LYZL1, TGIF2LX, EIF4ENIF1,
CNTN4, PCDHA9, SLC25A23, TIRAP, PPIF, LARS1, CHORDC1, ZNF620, ALS2CL, EIF4EBP3, PRDM7, NR3C2, SIGLEC12, OR7C2, FAM3D, APCDD1L, BBS12, PCDHB14, GAMT, CACNA2D4, CENPS-CORT, EXOSC8, DUSP2, SMIM5, CCDC183,
ZMYM6, CALCR, ARF6, RAB20, ABCB6, NKAIN2, STK32B, DCAF13, CD99L2, MORC4, SEPTIN9, PSMA8, ASAH1, MCRIP1, GTSF1L, G6PD, MPP7, EDEM1, POU3F2, SUOX, NUP93, ENAM, RIMS1, TREM1, IGHV3-20,
PAXIP1, GOLGA8A, MRAP2, SULT6B1, ITPR2, ARHGDIB, ANKRD13B, NDUFV1, JRKL, ICE2, MTHFD2L, FAM131A, PPP4C, MYL9, GALK1, SLC38A9, SLC25A1, CPPED1, GBP3, GPR25, PHF21A, GSK3A, TRIM6-TRIM34, BMP6, GLDC,
KIAA0930, ATP7B, HINT3, UQCRC2, KAT7, SLC2A9, FAM187B, MON1B, C2orf92, GRB2, GPRC5B, KIFC2, PPP1R12A, EPN1, OR14A2, WDR88, CNRIP1, CD8A, NSL1, SETDB1, ZNF839, RTN1, UNC5C, IGLV8-61, GPR37,
NFKB2, LYNX1, AKAP8L, VCP, S1PR1, PEF1, SPATA6, CD226, NIPSNAP2, ZNF518A, NPC2, CDH18, CPSF6, GOLGA6L4, SPACA1, DOCK10, EPN2, ADAM23, PRPSAP1, GAS2L3, CDC37, PIERCE2, SPTY2D1, NUP35, GJA1,
ZNF410, MCOLN1, CEP15, PRR30, PIGG, C8orf33, ITFG1, SPEF1, IL33, ALAD, RELL2, LRP12, HS1BP3, ABCC4, RNF152, CBX4, POLR2J, BCCIP, TOP2A, NAAA, SMC3, FAT2, ZSCAN29, DNAJA3, C6orf120,
LRRC4C, CLDN1, SRGAP3, RTP5, AANAT, NAA15, DAB1, TAAR5, VIL1, SYVN1, VMO1, DDX31, DHX38, KCNJ18, LOXL1, GIMD1, CPLANE2, CFAP126, ATP5PO, PIN1, VILL, ENTPD3, DENND4A, NCF4, GATAD2A,
ATP1A2, TANC2, SKIC8, TBL1Y, PIK3R4, RPS11, PRCD, POLD1, TFDP2, HOOK3, INHBA, NNAT, H2AZ2, DNAL4, FAM24A, PTGR3, STIM2, BHMT, P2RY6, ACOX3, GCNT2, RNF214, SPATA17, C5orf34, DOCK3,
FSCN2, EIF3E, MYL2, VPS8, CYYR1, DDX54, GOLGA6L2, ZNF790, DOHH, RNF175, OVCH2, RAB6B, EP400, PDCD10, COX7C, LRRC43, FLAD1, MBIP, CCND1, NAA20, CCDC90B, RPLP0, IGKV6-21, TMEM39A, FBXO10,
DDX18, GPR137, MPHOSPH9, AZI2, ROBO1, IGHV3-43, NDUFC2, PECR, UBE2J1, ARHGEF2, MIEF1, SMYD2, LRRC75A, EIF3J, SUZ12, SCML4, ADGRG6, CUL5, MTUS1, BTD, GCGR, RAB25, IGLV7-43, TFDP3, KCTD10,
GPBAR1, USP4, CHURC1-FNTB, ZNF32, CALHM6, CNPY1, IGHV4-28, ZNF774, ULK3, COQ3, SPATC1, OR10W1, FBP2, MYO1A, SDHAF2, NDUFA11, CCL19, PHETA2, SSBP4, KCNK10, MAGEB3, KLK9, CREB3L2, ECRG4, KCTD16,
ITM2B, SLC35B4, TSPEAR, SPPL2B, OLFML3, ERBIN, SLC28A1, SLAMF9, KCNH7, ATMIN, SCYL3, PRDX3, RBBP6, MAP1LC3B2, ANKRD16, CTDSPL2, TMEM53, ITPK1, XK, GCSH, ZNF728, SUMO4, RCOR2, MOK, BRPF3,
MLIP, MECP2, CPT1B, SPTLC3, UPF1, FNDC1, OR51B2, DEFB4A, CHIA, ZRANB2, FHIP1A, AGFG1, ENDOV, PTAR1, SORBS3, TUBGCP3, BKGD, RNF224, PSMA5, DYNC1H1, RGL2, OR5B2, NOTCH2NLA, ELP1, RSPO1,
MCEE, RAB11FIP3, SORCS3, FNIP2, TRBV5-4, MMP24OS, MIR9-1HG, TRPM1, C5, PTPRCAP, RGPD3, LINC03041, MAU2, APOL4, PABPC4L, GOLGA2, PHGR1, OSBPL3, FEM1B, HMX1, OR6C1, ENOSF1, HDAC10, LLGL1, IFI35,
GADD45A, CPNE5, B3GLCT, LINC02693, GOLGB1, GJA4, NXF5, HYI, RAB42, ZNF699, ZNF746, DPYSL5, KDM5C, COPS3, CREBRF, SOS2, SULT2A1, ZNF157, SEMG2, SPTSSB, ADORA1, SNX29, PWWP2B, PLXNB1, GAS2L1,
SNRPA1, IGKJ5, MTUS2, CCDC9B, MBTD1, GMPPA, FBXO42, GNE, MAP2K2, ST7L, STARD3NL, NEUROG2, TM7SF3, PRR18, ALDH3B1, ARF4, IWS1, DAD1, SGCG, NDN, SURF6, NHLRC2, MALRD1, FBXL2, TRAV1-2,
CCDC178, CST3, BANF1, KIF24, CRNKL1, ZNF362, PTCH2, RAB3IP, IGKV3-20, ZNF513, PEX13, NTN5, SERTAD4, ZFP92, KRCC1, OTUD7A, TSLIG3C, GPR146, NT5C3B, MMACHC, GAD1, RAMAC, YKT6, ATXN7, TTR,
WBP2NL, TAC4, ASGR1, RNASE6, ABCF1, RGS18, SLC17A7, MTAP, TUT1, SART1, SCN3A, KPNA6, CEP43, RAB39B, TRGV8, SARNP, PJA1, RAPGEF6, NCAM1, TMEM203, DUSP11, LRRC25, FOXRED1, TSG101, TMPO,
SETD2, ZNF770, CCDC62, CLEC9A, LMOD1, BTNL2, CHPF, USP46, CT45A6, PHACTR3, OMG, NAGLU, MGARP, P2RX4, NXPH3, ZNF236, MAPDA, SAPCD1, DUSP28, CAP2, CFAP97D1, GALR1, GLYCTK, OR56A3, OR4F21,
ARF3, ZNF354A, LRP5L, ERCC1, EXOSC4, GAPDH, ZBTB2, ATP8B3, PRR14, PCDHGB1, IGHV4-39, CEMIP2, ZNF195, CACNA1F, MRPL21, BIRC2, PPP1R8, SEPHS1, COMP, PPP2R5C, RHEX, CACNA1D, CAPN1, ARHGAP24, L1CAM,
SEC16A, TRGV9, TRAPPC13, MGA, TSPAN32, RRH, TRBJ2-4, POMGNT1, PARP11, HOXB5, LPIN1, ZNF878, WDFY2, KCTD13, TBCD, GTPBP2, ERGIC2, FKBP8, LZTS1, ATP2B2, MACROH2A1, ROBO4, PRKACA, OR3A1, PLCD1,
NPIPA1, NEK10, TNN, ASPN, HAS3, SDC4, GPR15LG, CSGALNACT1, ZNF490, FLVCR2, RARRES1, LRRC69, METTL2A, ISOC1, A4GALT, LIMD1, ATL2, AK1, SPOP, PSMB8, C16orf90, PFN2, RNF19B, ADAMTS12, MAP7D1,
DNMT3A, OR1N2, TMPRSS6, BUB1, CLOCK, COX4I2, DNAH14, RPAP1, MMP3, RACK1, ZNF662, CALML6, GSTZ1, COQ5, NPFFR2, IGSF9B, CGB3, FABP4, RPL27A, CASD1, CCDC18, SUFU, EPG5, MRPS30, WDR47,
MLST8, MIDN, DCPH1, KLK10, TMEM181, ERCC6L2, ADGRG4, GABRA5, AMDHD1, ING1, SLAMF6, E2F6, VPS28, CUL3, C1D, CAND2, POFUT2, H1-4, PEX26, RSRP1, NMRK2, ABTB2, TRBV18, SHISA8, ACTR5,
CAMK4, ACKR4, PRDM11, EIF3K, TCF7L2, GSDME, NPR1, F13A1, TRBV20-1, PDGFB, MED18, ARMCX3, P4HA3, DGUOK, RCBTB1, CHMP3, SPATA1, CARD14, CAMLG, ARPC3, USP44, C11orf42, CATSPER2, TLCD4, LAT,
KRT6A, TMPRSS11B, IGKV1-37, NDUFB8, WDFY1, CTNNA3, MAN1C1, DUOX2, BHLHE22, SLC2A8, ALYREF, EVA1C, DEK, OR8D4, POU6F1, C1QTNF8, FXYD7, RAB23, SBNO2, APOBR, KANK3, OPRL1, CDV3, PABIR2, LIN7A,
SOCS1, SHISA9, PRR36, SF3B6, CREB5, CHCHD5, IGFALS, ZFP90, AADACL3, KRI1, ZC3H7B, GREB1L, CCDC61, DNAJB14, OR6J1, RASEF, PRDX2, LRRC74B, RFC3, PNISR, RBM6, MAP3K1, SEC24B, LRRC8B, C5orf58,
IL22, SPX, SPP1, KDELR2, SEC61B, FARSA, TSHZ2, CWC15, TMEM45B, DHRS11, ACSBG2, SQSTM1, SOCS2, GML, CLN6, FAM177B, GGNBP2, SEC13, ZNF75A, SKIC3, VRK3, TRAJ28, SLC9A3, FCGR1A, SERPINB1,
LAX1, TFF1, TNFRSF10C, LYPD4, PYGO1, HOXB6, RRAGC, MMEL1, ADAM18, PLEK2, MIS18A, DLL1, ZBTB12, ANKHD1, MICAL3, ACE, CLEC16A, SLC25A36, EYA2, BLOC1S2, MRPL15, CSF2RB, OR4D2, EFCAB11, KRT27,
PMPCA, CIAPIN1, BRD9, MBD4, ANKRD13D, TRIOBP, COPG2, BUB1B, PLOD2, SH3RF2, SLC52A3, PAQR9, VPS37D, ZNF582, CNOT4, ZNF667, CHERP, PPIP5K2, IQANK1, MOS, ZNF160, PNLIPRP1, SENP7, THEM5, DDAH1,
GALNT15, MCMBP, NT5C, TCEAL4, IRAK2, SDC2, SGCZ, TSTD3P, EDDM13, RXRA, COMMD4, GABRA2, C12orf57, KRTAP19-3, DACH1, MUC15, JMY, IGKV2D-26, AMFR, LRWD1, TRAPPC11, CBLN2, C8orf44, DHX37, DYRK2,
CEP295NL, KRABD5, DIMT1, PARP9, CLVS2, AP5Z1, LAMTOR4, DND1, HCRTR1, SNX24, JPH4, SKA2, RAP2C, SASS6, SIAE, ZNF81, SMTNL1, AMN1, TST, PSMA6, FAM241A, KRT6C, KCTD21, FDFT1, ATG16L2,
NFATC3, PTBP2, SYT5, LIPT2, KLHL2, PANK2, PAQR3, IFT70A, AGT, KRTAP13-4, KIRREL2, MRPL9, MLF2, PICALM, JUP, GPR17, PSMD2, NYX, WDR37, TMEM242, ABHD3, HEATR4, UMPS, ANKUB1, DHX8,
DAO, MITD1, ANAPC11, CALR3, MAPK6, ENHO, NPW, LRCOL1, NEK6, PYGM, AKR7L, UTS2R, SEC14L1, NEDD4L, DCLK3, SLC24A2, LIN37, CRB1, NRAS, RTCB, COA7, CORIN, KCTD12, THBS2, ZNF552,
WBP4, CYP2R1, RIC8A, SECISBP2, CLPTM1, H2BW2, NOC2L, ZNF394, BHLHE41, PNPLA4, PGM5, PLPPR4, NETO2, NUDT17, NHEJ1, NRK, NT5C2, NCAPD3, DESI1, LAPTM4A, PPP2CB, PLA2R1, HOMER2, EXOSC7, POU2F3,
TNFAIP6, NELL2, TSR2, SERPINA10, ANAPC2, OR4F15, ARHGAP11B, FAHD2A, EIF3D, PFDN5, VSIG1, TEKTL1, ZCCHC8, EDF1, PIAS3, FBXO16, ZKSCAN1, CNTN6, APRT, B4GALT2, SMPD2, FRG2B, ORMDL2, SPRR2G, EN2,
DOK2, KRTAP4-11, ACY1, CCAR1, YIF1B, TGOLN2, WAC, CEP104, CRIP1, OXT, UBALD2, SCRT2, CHD2, ZW10, KLHL8, GIMAP8, CCM2, RASSF4, CSMD2, UCHL3, ZNF675, AMBP, CALD1, PAXBP1, IL1RAPL1,
NRDE2, PHKA2, SDR42E2, OR5H1, MAFF, GJC2, LPIN3, ACIN1, GPRC5A, GDF11, PPP1R2C, C1orf198, TERB2, RFX3, CFP, MRPL43, INPP5F, ERCC3, GPC2, NKIRAS2, PERCC1, MAP3K9, CFAP97, USH2A, ATP2A3,
OR2T11, FUT2, GUF1, PBX4, TRBV7-9, RPS25, NOAZFP, VAC14, MGAT4B, ZNF333, RIIAD1, MZB1, ADCY5, NDUFA1, ZSCAN16, CPLANE1, PDE6C, SPRED1, COL9A3, TCF7L1, GPR12, PEBP1, PHYH, MTM1, ADPRHL1,
PLEKHF1, FOXD3, ALDH3A1, CPAMD8, CDC34, CNTNAP5, MKI67, NF2, UNC79, LRRC53, IGHV3-11, SLC34A2, CALCA, RALGAPA2, KDM7A, HGH1, RASGRP1, ETV6, CHAC1, TWF2, SLC16A2, H6PD, CHD3, GPR173, CHGA,
TMC7, TEKT2, DPAGT1, PAMR1, PADI2, ASAH2, P2RY14, MON2, DIPK1A, ARSJ, NTM, NAP1L4, PANX1, DFFB, ANKRD33, SPACA5, CCNE1, TTC19, TRAV2, ZNF491, RASL10A, ETS2, PLIN2, CASP2, THRA,
PPP1R12B, MKRN3, RPRD2, TMEM8B, THEM6, MRPL39, INPPL1, WDR5, DDX49, SDR42E1, HUNK, GIT1, GPR108, DKK4, MORN4, AOC1, MMP28, SMIM41, CARD10, ZNF234, OPTC, SNN, GPRC6A, PRM2, SLC25A32,
FAM43B, AATF, SCAF1, DNAJC3, MICOS10-NBL1, ZNF664, PPM1B, RASA4, POT1, MAP3K7CL, EXOC5, BCL2L11, IGFBP2, FABP2, FCN3, PLA2G2D, DDB2, BEX5, B3GNT6, ELAVL4, CCDC63, ARHGEF15, POC1A, RHBDD1, SLC8A2,
ZC3H7A, NELFE, SLC17A9, RDH13, PRXL2B, TMEM38B, SUDS3, DDX25, CDH17, TNFRSF19, GLO1, MAGI3, POMC, TENT4B, RASSF7, ZNF280D, LRRC20, MTPAP, DEFB107A, SUMF2, TNS2, CHID1, CHST6, SBK2, NCDN
